Kinase: BMPR1A (bone morphogenetic protein receptor type 1A)
Species: Homo sapiens
Database: KEA3, PhosphoNetworks.rawKSI library
Content: substrates found on protein microarrays (PhosphoNetworks)

Substrates (48):
CSTF2T, ZAP70, RUVBL1, MAGEB1, CHEK2, RBM12, EIF4B, MLX, RBM17, ASAP3, NEUROD1, ZC3H7A, MYRF, HLCS, HCLS1, WDR45B, TOE1, NUDC, L3MBTL3, NCBP2, EIF2S1, PRKACB, PRKAR1A, KHDC4, PPIE,
SFMBT1, RAG2, PLK1, MEIS2, SARS1, EXOSC7, SRXN1, HNRNPK, PRKCD, TBC1D10B, NDUFB4, CSRP3, BFAR, THUMPD1, TEAD3, CENPS, BMX, EIF4A3, POP7, CDK9, AIRE, PLCD4, ZBTB18
